Organism: Homo sapiens
Source: Harmonizome dataset HMDB Metabolites of Enzymes
Set type: metabolite
Association: protein-metabolite associations by manual literature curation
Measurement: association by literature curation

Genes (34):
LIPA, PNLIPRP1, CPT1A, APOA5, PNLIP, MOGAT3, PNPLA3, CEL, LIPF, LPL, APOB, DGAT2, MTTP, DGAT1, PLB1, SLC27A1, CD36, MOGAT2, APOA1, MGLL, P4HB, LIPE, MOGAT1, LIPG, CPT2,
APOC3, APOA4, PNLIPRP2, PNPLA4, LIPC, APOE, CPT1B, CETP, CES1

Set: TG(22:5(4Z,7Z,10Z,13Z,16Z)/14:0/18:4(6Z,9Z,12Z,15Z))
Link: http://www.hmdb.ca/metabolites/HMDB54911
